# ZNF155 (zinc finger protein 155)

Organism: Homo sapiens
Source: ChEA3 tissue library, retina
Content: genes co-expressed with the factor in samples of this tissue

Co-expressed genes (300):
ZNF614, ZNF613, ZNF234, C22orf39, ZNF663P, ZNF549, EIF4ENIF1, PHF8, ZNF334, ZNF840P, ZNF649, MTND5P1, CES4A, ZNF419, ZNF343, ATP8B5P, SLC12A1, ZNF350, DZANK1, ZNF382, CTD-2561J22.2, CXorf65, OR6C69P, RP11-321E2.2, ZSCAN5C,
RPL23P2, HSD3B2, MTND5P41, LYZL2, RP5-1033H2.1, KRT90P, AC103563.2, DEFA9P, ZNF567, ACSS1, VCF2, SENP8, MTND4P9, MTCO1P6, MTCYBP19, DCAF4L2, OR2T1, BTK, HPS4, GSTA3, MMP8, GZMH, RP11-846F4.14, RP11-375A20.1, RP11-925D8.3,
KCTD9P3, VN1R20P, CYP2G2P, ZNF861P, RP1-130G2.1, CFAP53P1, RP11-417J1.3, RP11-294C11.10, GSTA10P, AC114783.1, MTND4P29, SMTNL2, TRAV3, CD3D, HNRNPA3P16, KCNK18, RP11-609L3.2, AC114814.2, OR8G2P, RPS26P30, USP17L6P, LL22NC03-84E4.8, MTND5P18, CTB-134H23.2, ALG3P1,
OR8B4, RPS3AP50, FAM197Y9, RP11-575G13.3, OR7E1P, IRF5P1, CDC27P2, OR7E39P, SERPINA12, MTND1P31, CYP4A27P, MTND4P18, TUBB4BP4, RP11-79J24.1, IGHV3OR16-15, CATSPER2, MAS1L, AL360294.1, JCHAINP1, DNAL1, ZNF701, RBMY1A3P, HTR3C, RP11-20E23.1, TSPY12P,
AC090960.1, CEACAM18, RP11-618I10.2, MYO1A, RP11-326I11.1, RP11-1396O13.14, HNRNPH1P1, MTCO1P23, OR9G9, ANKDD1A, RP5-967N21.2, ZNF230, OR6K5P, ABCG8, DEFB127, GOLGA8DP, MTATP6P18, MTCYBP1, RP11-529A4.16, MROH3P, RP4-736I12.1, TRBV15, RPL21P112, PRSS3P3, ERVK3-1,
NLRP5, LRRK1, RP11-173M1.5, MTCYBP20, CLEC4M, SLC26A9, MTCO1P45, RP11-104H15.12, MTND6P9, MTND6P8, LY6G5B, MTATP6P3, RP11-404E12.1, RP11-512G4.1, GOLGA8UP, RUFY4, SAXO2, MTATP6P2, MTCO3P41, SHCBP1L, KIR3DL3, RP11-118E9.1, RP11-536P16.3, OR9H1, ZNF793,
CTC-471J1.10, FBXL20, OR4M1, RP13-228J13.10, PDYN, RP11-216M21.9, OR9S24P, RP11-517P14.7, TPM3P2, RP11-572H4.1, PROCA1, SNRPD2P2, RP11-561N12.2, FCAMR, ZNF529, ZNF542P, IGKV3D-25, AHCYP7, GAPDHP52, OR10J4, SLC22A24, MTCYBP24, MAP3K19, RPS4Y2, IGKV3OR22-2,
OR7E136P, MTND4P11, OR8U3, OR1D5, TRAV27, CPN1, CYP8B1, C1orf162, RP11-148O7.2, HNRNPA3P15, MROH5, SLFN14, ASS1P4, RXFP2, LCA5L, PGC, UTS2, SLC25A53, EEF1GP4, KIR3DL2, CXCR2, CATSPERG, RHOXF1, NLRP13, RP1-272E8.2,
MTND6P24, RP11-567M21.3, KRTAP25-1, FDPSP4, AC018865.11, AC003958.6, CPO, ZNF548, RP1-209B9.2, ZNF433, OR7E111P, TRIM54, FOXRED2, OFD1P10Y, RP11-536C10.2, UBTFL8, OR5K4, CTD-3233P19.8, ANP32CP, RP11-74M13.6, OR6R1P, RP4-809F18.1, TREML4, TRAV14DV4, RP11-692E14.1,
VEZF1P1, GLUD1P4, BPIFA2, TLK1P1, RP11-522B15.6, AC008984.7, LL22NC03-84E4.13, RP11-355I22.8, PRSS3P1, LRRC28, RP11-313I2.10, OR4D10, AC090955.5, AC008834.2, TULP3P1, UGT2B25P, IL9RP2, RP11-515C16.7, NDUFB4P11, ZNF226, OCM, PEX11A, OACYLP, CLECL1, RP11-360A9.3,
MTND6P25, OR2AH1P, RP11-321E2.6, ZNF182, ZNF626, TMCC1P1, IFNA4, HPSE2, RP4-775C13.2, OR51E1, RP11-575C1.1, CTBP2P1, ZNF70, RPIAP1, NKG7, IFNL1, VN1R9P, SNRPCP3, REG4, ZSCAN5A, RP11-144A16.4, FCGR3B, ATXN3L, CST13P, NXPE4,
AF038458.4, HSPD1P21, TOMM22P1, FXNP1, PRAMEF27, TRAV10, CD1C, OR2H4P, RP11-89B16.2, ZNF813, TXNP5, OR6U2P, AKR1C7P, PARVG, RP11-267C16.2, RPL21P126, OR5BA1P, AC004022.8, ZNF773, SPATA16, CCL3L3, SSX5, RAB11AP2, ZNF607, MED15P7
